# protein-folding chaperone binding

Organism: Candida dubliniensis CD36
Source: Gene Ontology annotations
Aspect: molecular function
Evidence codes: IEA electronic annotation

Binding to a chaperone protein, a class of proteins that bind to nascent or unfolded polypeptides and ensure correct folding or transport.

Genes annotated directly (2):
- MGE1 (Mge1p): enables, IEA
- SNL1 (Snl1p): enables, IEA

Further genes annotated to more specific terms (5):
- YDJ1 (type I HSP40 co-chaperone)
- CD36_34010 (uncharacterized protein)
- ZUO1 (zuotin)
- CD36_61570 (uncharacterized protein)
- CD36_50380 (uncharacterized protein)

Identifier: GO:0051087
Synonyms: chaperone protein binding
Parent terms: is a protein binding
Child terms with annotated genes: Hsp70 protein binding (5)
